Organism: Xenopus tropicalis
Source: Gene Ontology annotations
Aspect: biological process
Evidence codes: IBA biological aspect of ancestor

Genes annotated directly (2):
- slc45a2 (solute carrier family 45 member 2): involved in, IBA
- dct (dopachrome tautomerase): involved in, IBA

GO term: melanin biosynthetic process from tyrosine
The chemical reactions and pathways resulting in the formation of melanin from other compounds, including tyrosine.
Identifier: GO:0006583
Synonyms: melanin anabolism from tyrosine; melanin formation from tyrosine; melanin synthesis from tyrosine
Parent terms: is a melanin biosynthetic process
